MP:0003887 increased hepatocyte apoptosis
Mus musculus, Enrichr library MGI Mammalian Phenotype 2017

Set type: genes associated with a phenotype

Genes (40):
Adar Aldh2 Cbs Ccr2 Ctnnb1 Entpd5 Epo Ercc1 Faim Glmp Igfbp1 Ikbkb Ikbkg Il10 Il6ra Iqgap2 Jun Ldlr Map2k4 Mycn Ncoa5 Ncoa6 Nfe2l2 Nr1h4 Polb
Pon3 Rb1cc1 Rbck1 Rela Rgn Rnf139 Sec61a1 Selenop Slc20a1 Sod2 Sumf1 Timp3 Tnip1 Vasn Xbp1
